GOBP_ORGANELLE_LOCALIZATION
Homo sapiens, MSigDB 2026.2.Hs, GO biological process

organelle localization

Exact source: GO:0051640

Members (483):
ABRAXAS1, ABRAXAS2, ACTN4, ACTR10, ACTR1A, ACTR1B, ADGRE2, ADORA3, AKAP9, ANKFN1, ANKRD53, AP1G1, AP3B1, AP3B2, AP3D1, AP3M1, AP3M2, AP3S1, AP3S2, APC, APOLD1, ARCN1, ARHGAP21, ARHGEF2, ARL6,
ARL8B, ARMC1, ARMC10, ARMCX1, ARMCX2, ARMCX3, ARMCX6, ASPM, ATCAY, ATG14, ATP13A2, ATP2A1, ATP2A2, ATP9A, AURKB, AURKC, BAIAP3, BBS2, BBS4, BBS5, BBS7, BCCIP, BECN1, BICD1, BICD2,
BICDL1, BICDL2, BIRC5, BLOC1S1, BLOC1S2, BLOC1S3, BLOC1S4, BLOC1S5, BLOC1S6, BOD1, BORCS5, BORCS6, BORCS7, BORCS8, BRAT1, BRSK1, BRSK2, BSN, BTBD8, BTK, BUB3, BUD23, CADPS, CADPS2, CALM1,
CBL, CCDC186, CCDC66, CCNB1, CD300A, CD84, CDC23, CDC42, CDCA8, CDH2, CDK1, CDK5, CDK5RAP2, CDK9, CDR2L, CDT1, CENPA, CENPC, CENPE, CENPF, CENPQ, CEP57, CEP57L1, CEP83, CFL1,
CHAMP1, CHGA, CHMP1A, CHMP1B, CHMP2A, CHMP2B, CHMP3, CHMP4A, CHMP4B, CHMP4BP1, CHMP4C, CHMP5, CHMP6, CHMP7, CLASP1, CLASP2, CLMN, CLN3, CLNK, CLUH, COPG1, COPS5, CTBP1, CTNNB1, CUL3,
DCTN1, DCTN2, DEF8, DLG1, DLGAP5, DNM1, DNM1L, DNM2, DNM3, DOCK7, DSN1, DTNBP1, DYNC1H1, DYNC1I1, DYNLT1, ECT2, EIF6, EML3, EML4, ENKD1, EPCIP, ESPL1, EZR, F8A1, F8A2,
F8A3, FBXO47, FCER1A, FERRY3, FES, FEZ1, FGR, FLCN, FMN2, FNBP1L, FYCO1, GAB2, GATA1, GATA2, GEM, GJA1, GNAI1, GNAQ, GPR143, GPR15LG, GPSM1, GPSM2, GRP, H3-3A, H3-3B,
H3-5, H3-7, H3Y1, H3Y2, HAP1, HDAC3, HDAC6, HGS, HIF1A, HNRNPU, HOOK3, HPS6, HSBP1, HTT, IFFO1, IFNG, IGHE, IKBKG, INCENP, INPPL1, INSC, ITGA4, ITGB1, KASH5, KAT2A,
KAT2B, KAT5, KATNB1, KHDC3L, KIF13A, KIF14, KIF16B, KIF18A, KIF18B, KIF1A, KIF1B, KIF1C, KIF22, KIF25, KIF28P, KIF2B, KIF2C, KIF3A, KIF3B, KIF5A, KIF5B, KIF5C, KIFAP3, KIFBP, KIFC1,
KIFC2, KIT, KLC2, KNL1, KNSTRN, KNTC1, KPNB1, KXD1, LAMP1, LAMTOR1, LGALS9, LIMK2, LIN7A, LIN7B, LIN7C, LLGL1, LLGL2, LMNA, LMNB1, LMNB2, LRPPRC, LRRK2, LSG1, LTV1, LYN,
MAD1L1, MAJIN, MAP1S, MAP2, MAP2K1, MAP4, MAP6, MAPRE1, MAPT, MARK1, MARK2, MEIOC, MFN1, MFN2, MGARP, MILR1, MIS12, MISP, MKKS, MLPH, MOS, MREG, MRGPRX2, MSTO1, MTM1,
MUL1, MX1, MX2, MYH9, MYO19, MYO1A, MYO5A, NDC80, NDE1, NDEL1, NEFH, NEFL, NEK2, NHERF1, NLGN1, NLGN2, NLRP2, NLRP5, NLRP7, NMD3, NOP9, NPM1, NR4A3, NRXN1, NSFL1C,
NSL1, NUDC, NUF2, NUMA1, NUP160, NUP62, NUP88, NUP98, NUSAP1, OOEP, OPA1, OPN3, PADI6, PAFAH1B1, PCLO, PCM1, PDCD10, PDCD6IP, PDPK1, PDZD11, PDZD8, PEX1, PEX13, PEX14, PIBF1,
PIK3CD, PIK3CG, PINK1, PINX1, PIP4P1, PKD1, PKHD1, PLA2G3, PLEC, PLEKHM1, PLEKHM2, PLIN5, PMF1, POLR2M, PPFIA2, PRKN, PSRC1, PTEN, RAB11A, RAB11B, RAB17, RAB1A, RAB24, RAB27A, RAB34,
RAB3A, RAB44, RAB6A, RAB7A, RAC2, RACGAP1, RAN, RB1, RBM10, RCC2, RHOT1, RHOT2, RIOK2, RIPOR1, RMDN1, RNF13, RNF167, RPS15, RRS1, S100A13, SACK1D, SAPCD2, SCN11A, SCRIB, SDAD1,
SDC1, SDC4, SDCBP, SEH1L, SGO1, SHROOM2, SIRT1, SIRT2, SKA1, SKA2, SKA3, SLC18A2, SLC2A4, SMPD3, SNAP23, SNAP25, SNAP29, SNAPIN, SNCA, SNF8, SNX4, SPAG5, SPAG9, SPAST, SPC24,
SPC25, SPDL1, SPG11, SPHK2, SPICE1, SPIRE1, SPIRE2, SPOUT1, STAM, STK11, STK25, STX17, STX7, STXBP1, STXBP2, STXBP3, SUN1, SUN2, SYBU, SYN1, SYN2, SYN3, SYNDIG1, SYNE1, SYNE2,
SYNE3, SYNJ1, SYT11, SYT4, SYTL4, TAC1, TACC1, TACC2, TACC3, TANC2, TBCCD1, TERB1, TERB2, TESK1, TEX14, TFEB, TLE6, TLK2, TMEM106B, TMEM201, TMEM230, TOR1A, TRAK1, TRAK2, TRAPPC12,
TRIM46, TRIM58, TSG101, TSLIG3A, TTK, TTL, TUBA1A, UBB, UBXN2B, UNC13A, UNC13B, UNC13C, UNC13D, UVRAG, UXT, VAMP7, VAMP8, VMP1, VPS33A, VPS33B, VPS4A, VPS4B, WASF1, WASL, XPO1,
XRCC4, YWHAZ, ZBED3, ZFYVE27, ZNF207, ZW10, ZWILCH, ZWINT
